PLAG1 (PLAG1 zinc finger)
Homo sapiens, ChEA3 tissue library, urinary

Content: genes co-expressed with the factor in samples of this tissue

Co-expressed genes (300):
N4BP2, CEP57, SMARCAD1, ZNF84, TIA1, ATP2B1, GDF11, ZNF300, SEMA3D, FZD3, MIB1, RBMX, TENM4, ZNF730, ZDHHC17, EPHA4, PPP1R9A, ZBTB10, CCAR1, SF3B1, RFX3, SESN3, ZNF354C, DPY19L3, GPBP1,
REST, ZNF770, RBFOX2, ROBO2, DACH2, SAMTOR, ZBTB34, ZMYM2, ADGRL3, SLC39A10, TNKS, NAALAD2, PPP4R2, ZNF334, KDM5B, TUT4, TTC17, SMAD4, PYGO1, PDS5B, MTF2, SETDB1, UBTD2, ZNF286A, MBTD1,
SPAST, BCLAF1, GOPC, SMAD9, ARL5B, ZNF518B, IL17RD, NAA16, SCUBE3, EXTL2, PRTG, CSRNP3, PANK3, ZNF627, PCM1, SKIDA1, ZC3H11A, CTDSPL2, ZNF197, DNMT3A, IGF2BP2, ZNF260, FBN2, ARB2A, SIKE1,
LAMA1, DACH1, ZFYVE16, ZIK1, SKIC3, FAM76B, PRPF40A, TCF12, POLR2M, RB1CC1, CEP290, WDR48, ZNF644, NREP, NOTCH2, PRP4K, KMT5B, OPCML, SLC25A36, ZBTB26, ADGRA3, DHX36, SENP7, CASD1, COL4A5,
RBAK, EML4, MED23, MAP3K7, FLRT3, FEM1B, PRPF39, ZNF594, EIF3M, PCDH18, KDM5A, UNC5C, CADM1, PHF14, PHF3, YTHDC1, ETNK1, ELMOD2, DHX15, MIS18BP1, ZNF776, DCAF16, SP3, SMARCE1, TP53BP1,
SESTD1, HNRNPDL, HNRNPLL, USP47, PTPRG, ZNF616, PTPN13, ZBTB1, DOCK7, SULT1E1, CCDC14, ARGLU1, U2SURP, AQR, RNMT, PPWD1, PHIP, CEP83, RSF1, FRAS1, GPC3, ZNF184, KLHL28, MAP3K1, FUBP1,
NKAIN2, RP11-382A20.3, SENP6, ZNF214, SLF2, INPP5F, WT1, ZNF510, RP11-366M4.14, HSDL1, ZNF248, KIAA1586, ZSCAN23, MIER3, GPC6, IFT80, SMAD5, SRSF11, MYH10, KLF12, NR2C1, QKI, PNISR, EIF3E, MFN1,
SRSF12, LRIG3, C6orf118, HMGA2, CUX2, ZSCAN9, EDNRA, MARCHF7, CEP162, KIAA0753, CNOT7, CDC5L, SUCO, MEX3C, ZNF92, TRIM23, LCA5, RASSF9, ATRX, ZNF12, MGA, CMTR2, ZMYM5, TCAF1, BBX,
DOK6, TRO, RBM39, DICER1, KLHL14, SCAF8, PLEKHA8, RAB3GAP2, RO60, RAB11FIP2, ZNF326, ZBED8, ZFP1, LRRIQ1, HP1BP3, BMP7, KIF2A, CECR2, NAP1L1, CACHD1, WDR19, MSANTD4, SOCS6, ZNF134, EPM2AIP1,
CDON, LEMD3, ICE2, HNRNPR, PCMTD2, ZNF148, UTP14C, CHD1, KAT6B, COL9A1, PIK3C3, MAGED4, FREM1, SLC7A2, RPL17, CGGBP1, RBPJ, FAM117B, CTNNB1, ZNF33A, RAP2A, CBX5, ARMC3, APPBP2, RCN2,
AGPAT4, RAD21, RSBN1, ZNF608, WNK3, ERBB4, ZNF146, SRPK2, SCAF11, SMARCA1, ZNF292, KRR1, ZNF229, ROBO1, G2E3, ARID2, AGTR2, CCDC88A, DCP2, ZNF663P, KIAA1143, LCORL, ZBED5, BTAF1, TTC14,
SYNCRIP, ZFP62, ZNF254, COL21A1, SBNO1, RBM27, TUSC3, RBMS1, PBRM1, FAM169A, ZSCAN26, NBPF14, MEST, MARCKS, SP4, SUPT20H, THAP12, GRIN2A, JADE3, PIBF1, TASOR, TOGARAM1, HELZ, TMTC3, H3C6
